# 5-diphosphoinositol pentakisphosphate 1-kinase activity

Organism: Candida dubliniensis CD36
Source: Gene Ontology annotations
Aspect: molecular function
Evidence codes: IEA electronic annotation

Catalysis of the reaction: ATP + 1D-myo-inositol 5-diphosphate pentakisphosphate = ADP + 1D-myo-inositol bisdiphosphate tetrakisphosphate.

Genes annotated directly (1):
- AFL1 (inositol polyphosphate kinase): enables, IEA

Identifier: GO:0033857
Parent terms: is a diphosphoinositol pentakisphosphate kinase activity
